GO0009922 fatty acid elongase activity
Mus musculus, miEAA, miRWalk GO mature

microRNAs (10):
mmu-miR-124-3p, mmu-miR-149-5p, mmu-miR-15a-5p, mmu-miR-17-5p, mmu-miR-181a-5p, mmu-miR-297a-5p, mmu-miR-340-5p, mmu-miR-362-5p, mmu-miR-425-5p, mmu-miR-9-5p
